platelet-type bleeding disorder 16
Xenopus tropicalis, Alliance of Genome Resources disease annotations

A blood platelet disease characterized by autosomal dominant inheritance with macrothrombocytopenia, platelet anisocytosis, prolonged bleeding time but only mildly increased bleeding tendency that has material basis in heterozygous mutation in the ITGA2B gene on chromosome 17q21.31 or the ITGB3 gene on chromosome 17q21.32.

Identifier: DOID:0060691
Synonyms: autosomal dominant Glanzmann thrombasthenia; autosomal dominant thrombasthenia of Glanzmann and Naegeli; BDPLT16; Glanzmann thrombasthenia-like with macrothromocytopenia 1
Parent terms: is a autosomal dominant disease; is a blood platelet disease
Evidence codes: IEA electronic annotation

Associated genes (2):
- itga2b (integrin subunit alpha 2b): marker via orthology, IEA based on ITGA2B (Hsa) | implicated via orthology, IEA based on ITGA2B (Hsa), Itga2b (Mmu)
- itgb3 (integrin subunit beta 3): marker via orthology, IEA based on ITGB3 (Hsa) | implicated via orthology, IEA based on ITGB3 (Hsa), Itgb3 (Mmu)
